# THRA (thyroid hormone receptor alpha)

Organism: Homo sapiens
Source: RegNetwork

Targets (35):
- SRC (SRC proto-oncogene, non-receptor tyrosine kinase)
- ESR1 (estrogen receptor 1)
- COPS2 (COP9 signalosome subunit 2)
- TRIM24 (tripartite motif containing 24)
- BTG1 (BTG anti-proliferation factor 1)
- RGN (regucalcin)
- NCOR2 (nuclear receptor corepressor 2)
- MEF2A (myocyte enhancer factor 2A)
- HDAC2 (histone deacetylase 2)
- NCOA1 (nuclear receptor coactivator 1)
- NSD1 (nuclear receptor binding SET domain protein 1)
- NR2F1 (nuclear receptor subfamily 2 group F member 1)
- OASL (2'-5'-oligoadenylate synthetase like)
- NCOR1 (nuclear receptor corepressor 1)
- PML (PML nuclear body scaffold)
- TDG (thymine DNA glycosylase)
- CUL1 (cullin 1)
- CCND1 (cyclin D1)
- CGA (glycoprotein hormones, alpha polypeptide)
- YWHAH (tyrosine 3-monooxygenase/tryptophan 5-monooxygenase activation protein eta)
- RXRB (retinoid X receptor beta)
- NCOA6 (nuclear receptor coactivator 6)
- RXRA (retinoid X receptor alpha)
- AKAP13 (A-kinase anchoring protein 13)
- FUS (FUS DNA/RNA binding protein)
- POU2F1 (POU class 2 homeobox 1)
- RXRG (retinoid X receptor gamma)
- CREBBP (CREB binding lysine acetyltransferase)
- CDK7 (cyclin dependent kinase 7)
- MED21 (mediator complex subunit 21)
- GTF2B (general transcription factor IIB)
- MED1 (mediator complex subunit 1)
- CREB1 (cAMP responsive element binding protein 1)
- SERPINC1 (serpin family C member 1)
- SLC16A2 (solute carrier family 16 member 2)
